Organism: Xenopus tropicalis
Source: Gene Ontology annotations
Aspect: biological process
Evidence codes: IEA electronic annotation

Genes annotated directly: acts upstream of or within, IEA (10):
slc9a1, slc9a2, slc9a2l, slc9a3, slc9a4, slc9a5, slc9a6, slc9a7, slc9a8, slc9a9

Further genes annotated to more specific terms (30):
slc4a3, slc4a4, slc4a9, LOC101732366, tmem87b, atp6v0a4, slc4a7, atp6ap1.2, atp6v0d1, atp6v0a2, atp6v1d, atp6v1h, atp6v0d2, dmxl1, cln3, atp6ap1l, gpr39, atp6v1b2, atp6ap1, slc4a2, tcirg1, slc7a11, dmxl2, slc4a8, slc4a1,
atp6v0a1, gpr89b, atp6v1b1, slc4a5, slc4a10

GO term: regulation of pH
Any process involved in the maintenance of an internal equilibrium of hydrogen ions, thereby modulating the internal pH, within an organism or cell.
Identifier: GO:0006885
Synonyms: hydrogen ion homeostasis
Parent terms: is a monoatomic cation homeostasis; is a biological regulation
Child terms with annotated genes: regulation of intracellular pH (40)
